Gene list: PMC12676662-JNC-169-0-s002.pdf-347-SMAD1_SMAD1
Species: Homo sapiens
Database: Harmonizome dataset Rummagene Transcription Factor Associations 2026
Study: PMC12676662
Set type: transcription factor
Association: gene-transcription factor associations from automated text-mining of biomedical literature
Measurement: association by text-mining

Genes (18):
APOL1 CEP20 PPP2R5A YTHDF3 ARHGAP1 MECR FLT3 LAT2 MPHOSPH8 EBAG9 CD200R1 SORT1 PLXDC2 TXLNA ITGB7 CLEC1B CEP43 USP8
